Organism: Homo sapiens
Source: Enrichr library Rare Diseases GeneRIF ARCHS4 Predictions
Set type: genes associated with a disease
Resource: https://www.ncbi.nlm.nih.gov/gene/about-generif

Genes (200):
PLEKHM2, COL6A3, ADAMTS2, HEG1, ABCC1, SEPTIN9, ECE1, TSPAN4, ARFGAP1, SURF4, PXDN, LAMB1, ARHGEF11, NCOR2, EIF4G1, SNX33, GPR107, FBLN2, TFE3, CNOT12, MAPKAPK2, SH3BP4, MYO1C, TAOK2, PRRX1,
LTBP2, MOGS, SORBS3, CUEDC1, CALU, TMEM63B, VASN, CD276, SHC1, SH3PXD2A, SPARC, IGFBP4, TAGLN, DAG1, COPZ2, SLC12A4, TTYH3, SDF4, ANKRD52, SERPINH1, ZC3H7B, CDC42BPB, FAM20C, CTNNA1, CENPB,
DAPK3, CHPF, NOTCH2, SUPT6H, POFUT2, HDLBP, NOMO1, LMNA, PLOD1, TBC1D9B, BCAR1, CYFIP1, CAPNS1, EFEMP2, FLII, CYTH3, RAB11FIP5, PDGFRB, HTRA1, SYDE1, PLXND1, FBN1, PDLIM7, NID1, SCARF2,
INF2, NUCB1, ARHGEF17, ATRN, COL1A1, CRIM1, MXRA8, NIBAN2, KANK2, GALNT2, MMP2, CLIC4, ERF, FLNA, EHD2, MMP14, COL12A1, MRC2, STC2, PARVA, PRKCSH, AKT1S1, P4HB, LASP1, PIEZO1,
GANAB, LOX, ITGB1, COL4A2, BMP1, SLC4A2, SLC16A3, TGFBI, CKAP4, ADAM9, MARVELD1, INPPL1, FSTL1, FKBP10, LAMP1, MFGE8, CAVIN1, CRTAP, NAGLU, RCN3, AKT1, LGALS1, ZNF469, COL5A2, RHBDF1,
LRP10, COL1A2, TPM4, ENG, PTK7, EVC, ZDHHC5, CD151, FN1, CD81, SELENON, ABL1, LAMB2, ITGB5, MYL9, LRP1, FNDC3B, TRAM2, GAA, FRMD6, MAN1B1, PLOD3, CD248, TMEM214, COL6A1,
SLC39A13, GAS6, RRBP1, CREB3L1, NFE2L1, EMILIN1, DDR2, COL16A1, CHPF2, PCOLCE, DVL3, LAMC1, TRIO, OSMR, MGAT4B, GRINA, RRAS, COL6A2, PLXNA1, PVR, COL5A1, CALR, LOXL2, SCAF1, NOMO2,
APLP2, TNS3, WDR1, ACTN4, KIRREL1, ACTN1, TLN1, EXT1, GPC1, MRGPRF, NDST1, SLC39A7, LOXL1, LZTS2, MYOF, SH3PXD2B, MYH9, ADGRA2, PLXNB2, GNS, PXDC1, SEC61A1, MGAT1, FKBP9, TIMP2

Set: Spondyloepiphyseal dysplasia
